# regulation of cilium beat frequency (GO:0003356)

Organism: Homo sapiens
Source: miEAA, GO Annotations indirect mature

microRNAs (60):
- hsa-miR-892c-3p
- hsa-miR-452-5p
- hsa-miR-301a-3p
- hsa-miR-599
- hsa-miR-19a-5p
- hsa-miR-3135b
- hsa-miR-5197-5p
- hsa-miR-6736-3p
- hsa-miR-203b-3p
- hsa-miR-4635
- hsa-miR-3145-3p
- hsa-miR-496
- hsa-miR-4423-5p
- hsa-miR-122-5p
- hsa-miR-4430
- hsa-miR-6821-3p
- hsa-miR-4295
- hsa-miR-19b-2-5p
- hsa-miR-378a-5p
- hsa-miR-421
- hsa-miR-454-3p
- hsa-miR-4709-5p
- hsa-miR-19b-1-5p
- hsa-miR-8064
- hsa-miR-758-3p
- hsa-miR-130b-3p
- hsa-miR-3652
- hsa-miR-764
- hsa-miR-4676-3p
- hsa-miR-133a-3p
- hsa-miR-130a-3p
- hsa-miR-6872-3p
- hsa-miR-335-3p
- hsa-miR-106a-3p
- hsa-miR-331-3p
- hsa-miR-504-3p
- hsa-miR-133b
- hsa-miR-183-5p
- hsa-miR-3666
- hsa-miR-557
- hsa-miR-1301-3p
- hsa-miR-3934-5p
- hsa-miR-124-3p
- hsa-miR-450b-5p
- hsa-miR-375-3p
- hsa-miR-6790-3p
- hsa-miR-7158-3p
- hsa-miR-6740-5p
- hsa-miR-4680-5p
- hsa-miR-6787-3p
- hsa-miR-301b-3p
- hsa-miR-507
- hsa-miR-1208
- hsa-miR-1285-5p
- hsa-miR-4742-3p
- hsa-miR-6501-5p
- hsa-miR-3680-3p
- hsa-miR-744-3p
- hsa-miR-5587-5p
- hsa-miR-125a-3p
